GO term: glucuronosyl-N-acetylgalactosaminyl-proteoglycan 4-beta-N-acetylgalactosaminyltransferase activity
Species: Rattus norvegicus
Database: Gene Ontology annotations
Description: Catalysis of the reaction: D-glucuronyl-N-acetyl-1,3-beta-D-galactosaminylproteoglycan + UDP-N-acetylgalactosamine = N-acetyl-D-galactosaminyl-1,4-beta-D-glucuronyl-N-acetyl-1,3-beta-D-galactosaminylproteoglycan + UDP.
Identifier: GO:0047238
Synonyms: glucuronyl-N-acetylgalactosaminylproteoglycan 4-beta-N-acetylgalactosaminyltransferase activity; glucuronyl-N-acetylgalactosaminylproteoglycan beta-1,4-N-acetylgalactosaminyltransferase activity; N-acetylgalactosaminyltransferase II activity
Parent terms: is a acetylgalactosaminyltransferase activity
Aspect: molecular function
Evidence codes: IBA biological aspect of ancestor; IEA electronic annotation; ISO sequence orthology

Genes annotated directly (5):
- Chsy1 (chondroitin sulfate synthase 1): enables, IBA; IEA; ISO
- Chpf (chondroitin polymerizing factor): enables, ISO
- Csgalnact2 (chondroitin sulfate N-acetylgalactosaminyltransferase 2): enables, IBA; IEA; ISO
- Chsy3 (chondroitin sulfate synthase 3): enables, IBA; IEA; ISO
- Csgalnact1 (chondroitin sulfate N-acetylgalactosaminyltransferase 1): enables, IEA; ISO

Shown not to apply (2):
- Chpf : enables, IBA
- Chpf2 (chondroitin polymerizing factor 2): enables, ISO
